# myosin light chain kinase activity

Organism: Gallus gallus
Source: Gene Ontology annotations
Aspect: molecular function
Evidence codes: IBA biological aspect of ancestor; IEA electronic annotation

Catalysis of the reaction: ATP + myosin-light-chain = ADP + myosin-light-chain phosphate.

Genes annotated directly (2):
- MYLK2 (myosin light chain kinase 2): enables, IEA; IBA
- MYLK (myosin light chain kinase): enables, IBA; IEA

Genes annotated directly: enables, IBA (4):
DAPK3, MYLK3, MYLK4, MYLKSML

Identifier: GO:0004687
Synonyms: myosin-light-chain kinase activity
Parent terms: is a protein serine/threonine kinase activity
